lipopolysaccharide N-acetylmannosaminouronosyltransferase activity
Escherichia coli K-12, Gene Ontology annotations

Catalysis of the reaction: lipopolysaccharide + UDP-N-acetylmannosaminouronate = N-acetyl-beta-D-mannosaminouronosyl-1,4-lipopolysaccharide + UDP.

Identifier: GO:0047241
Synonyms: LPS N-acetylmannosaminouronosyltransferase activity
Parent terms: is a alpha-1,2-mannosyltransferase activity; is a UDP-glycosyltransferase activity
Aspect: molecular function
Evidence codes: IEA electronic annotation

Genes annotated directly (1):
- rffM (UDP-N-acetyl-D-mannosaminuronic acid transferase): enables, IEA
